# Rab-protein geranylgeranyltransferase complex (GO:0005968)

Organism: Mus musculus
Source: miEAA, GO Annotations indirect mature

microRNAs (25):
mmu-miR-101c, mmu-miR-669g, mmu-miR-298-5p, mmu-miR-3089-3p, mmu-miR-717, mmu-miR-101a-3p, mmu-miR-1895, mmu-miR-1192, mmu-miR-92b-3p, mmu-miR-1950, mmu-miR-363-3p, mmu-miR-1904, mmu-miR-3473c, mmu-miR-767, mmu-miR-770-5p, mmu-miR-544-3p, mmu-miR-92a-3p, mmu-miR-32-5p, mmu-miR-367-3p, mmu-miR-495-3p, mmu-miR-101b-3p, mmu-miR-25-3p, mmu-miR-3097-3p, mmu-miR-126a-5p, mmu-miR-709
